# TG(18:2(9Z,12Z)/18:1(11Z)/22:6(4Z,7Z,10Z,13Z,16Z,19Z))

Organism: Homo sapiens
Source: Harmonizome dataset HMDB Metabolites of Enzymes
Set type: metabolite
Association: protein-metabolite associations by manual literature curation
Measurement: association by literature curation

Genes (34):
APOB DGAT2 P4HB PLB1 PNLIPRP1 PNLIPRP2 SLC27A1 APOA5 APOE APOC3 DGAT1 LIPE APOA4 MOGAT3 MOGAT2 CPT1B MGLL LIPG MOGAT1 PNPLA4 LIPC CD36 LIPA CPT1A CPT2
LIPF MTTP PNLIP LPL PNPLA3 CETP CEL CES1 APOA1

Link: http://www.hmdb.ca/metabolites/HMDB52544
